GO term: threonyl-tRNA aminoacylation
Species: Arabidopsis thaliana
Database: Gene Ontology annotations
Description: The process of coupling threonine to threonyl-tRNA, catalyzed by threonyl-tRNA synthetase. The threonyl-tRNA synthetase is a class-II synthetase. The activated amino acid is transferred to the 3'-OH group of a threonine-accetping tRNA.
Identifier: GO:0006435
Parent terms: is a tRNA aminoacylation for protein translation
Aspect: biological process
Evidence codes: IBA biological aspect of ancestor; IEA electronic annotation

Genes annotated directly (4):
- AT5G26830 (Threonyl-tRNA synthetase): involved in, IEA; IBA
- AT1G17960 (Threonyl-tRNA synthetase): involved in, IEA; IBA
- AT1G18130 (Class II aaRS and biotin synthetases superfamily protein): involved in, IEA
- EMB2761 (threonyl-tRNA synthetase, putative / threonine-tRNA ligase): involved in, IEA; IBA
